12649203-Table1b
Homo sapiens, Harmonizome dataset GeneSigDB Published Gene Signatures

Study: PMID:12649203
Link: http://genesigdb.org/genesigdb/signaturedetail.jsp?signatureId=12649203-Table1b
Set type: PubMedID
Association: gene-PubMedID associations by PubMedID of publication reporting gene signature
Measurement: association by data aggregation

Genes (29):
- ACP6 (acid phosphatase 6, lysophosphatidic)
- ALCAM (activated leukocyte cell adhesion molecule)
- BTF3 (basic transcription factor 3)
- CCL18 (C-C motif chemokine ligand 18)
- CCNA2 (cyclin A2)
- CDH8 (cadherin 8)
- CNTN1 (contactin 1)
- CREBL2 (cAMP responsive element binding protein like 2)
- FGG (fibrinogen gamma chain)
- FOXN3 (forkhead box N3)
- HILPDA (hypoxia inducible lipid droplet associated)
- ITGB3BP (integrin subunit beta 3 binding protein)
- KLF12 (KLF transcription factor 12)
- MCAM (melanoma cell adhesion molecule)
- MMP17 (matrix metallopeptidase 17)
- NR1D1 (nuclear receptor subfamily 1 group D member 1)
- NRCAM (neuronal cell adhesion molecule)
- PCDHA6 (protocadherin alpha 6)
- PDGFRL (platelet derived growth factor receptor like)
- PHC2 (polyhomeotic homolog 2)
- PIK3R4 (phosphoinositide-3-kinase regulatory subunit 4)
- PPP2CA (protein phosphatase 2 catalytic subunit alpha)
- PSMB5 (proteasome 20S subunit beta 5)
- RAB10 (RAB10, member RAS oncogene family)
- RRM1 (ribonucleotide reductase catalytic subunit M1)
- TOP2A (DNA topoisomerase II alpha)
- TUBE1 (tubulin epsilon 1)
- TWF2 (twinfilin actin binding protein 2)
- VAV3 (vav guanine nucleotide exchange factor 3)
